# cellular monovalent inorganic cation homeostasis

Organism: Homo sapiens
Source: Harmonizome dataset GO Biological Process Annotations 2015
Set type: biological process

Any process involved in the maintenance of an internal steady state of monovalent inorganic cations at the level of a cell. (Gene Ontology, GO_0030004)

Genes (60):
- AGT (angiotensinogen)
- AGTR2 (angiotensin II receptor type 2)
- AQP11 (aquaporin 11)
- ATP1A1 (ATPase Na+/K+ transporting subunit alpha 1)
- ATP1A2 (ATPase Na+/K+ transporting subunit alpha 2)
- ATP1A3 (ATPase Na+/K+ transporting subunit alpha 3)
- ATP1A4 (ATPase Na+/K+ transporting subunit alpha 4)
- ATP1B1 (ATPase Na+/K+ transporting subunit beta 1)
- ATP1B2 (ATPase Na+/K+ transporting subunit beta 2)
- ATP1B3 (ATPase Na+/K+ transporting subunit beta 3)
- ATP5F1B (ATP synthase F1 subunit beta)
- ATP6V0A1 (ATPase H+ transporting V0 subunit a1)
- ATP6V0A2 (ATPase H+ transporting V0 subunit a2)
- ATP6V0A4 (ATPase H+ transporting V0 subunit a4)
- ATP6V0E1 (ATPase H+ transporting V0 subunit e1)
- ATP6V0E2 (ATPase H+ transporting V0 subunit e2)
- ATP6V1H (ATPase H+ transporting V1 subunit H)
- C7 (complement C7)
- CA2 (carbonic anhydrase 2)
- CAMK2D (calcium/calmodulin dependent protein kinase II delta)
- CFTR (CF transmembrane conductance regulator)
- CHP1 (calcineurin like EF-hand protein 1)
- CLCN3 (Cl-/H+ antiporter 3)
- CLIC4 (CLIC family member 4)
- CLN3 (CLN3 lysosomal/endosomal transmembrane protein, battenin)
- CLN5 (CLN5 lysosomal BMP synthase)
- CLN6 (CLN6 transmembrane ER protein)
- FASLG (Fas ligand)
- KCNJ2 (potassium inwardly rectifying channel subfamily J member 2)
- KCNMA1 (potassium calcium-activated channel subfamily M alpha 1)
- MAFG (MAF bZIP transcription factor G)
- NEDD4L (NEDD4 like E3 ubiquitin protein ligase)
- NOX1 (NADPH oxidase 1)
- PPT1 (palmitoyl-protein thioesterase 1)
- RAB20 (RAB20, member RAS oncogene family)
- RAB38 (RAB38, member RAS oncogene family)
- RAB39A (RAB39A, member RAS oncogene family)
- RAB7A (RAB7A, member RAS oncogene family)
- SLAMF8 (SLAM family member 8)
- SLC11A1 (solute carrier family 11 member 1)
- SLC26A3 (solute carrier family 26 member 3)
- SLC26A6 (solute carrier family 26 member 6)
- SLC4A1 (solute carrier family 4 member 1 (Diego blood group))
- SLC4A10 (solute carrier family 4 member 10)
- SLC4A11 (solute carrier family 4 member 11)
- SLC4A2 (solute carrier family 4 member 2)
- SLC4A3 (solute carrier family 4 member 3)
- SLC4A4 (solute carrier family 4 member 4)
- SLC4A5 (solute carrier family 4 member 5)
- SLC4A7 (solute carrier family 4 member 7)
- SLC4A8 (solute carrier family 4 member 8)
- SLC4A9 (solute carrier family 4 member 9)
- SLC8A1 (solute carrier family 8 member A1)
- SLC9A1 (solute carrier family 9 member A1)
- SLC9A8 (solute carrier family 9 member A8)
- TCIRG1 (T cell immune regulator 1, ATPase H+ transporting V0 subunit a3)
- TFAP2B (transcription factor AP-2 beta)
- TMEM165 (transmembrane protein 165)
- TMPRSS3 (transmembrane serine protease 3)
- TTPA (alpha tocopherol transfer protein)

Link: http://amigo.geneontology.org/amigo/term/GO:0030004
